regulation of corticotropin secretion
Rattus norvegicus, Gene Ontology annotations

Any process that modulates the frequency, rate or extent of the regulated release of corticotropic hormone from a cell.

Identifier: GO:0051459
Synonyms: regulation of ACTH secretion; regulation of adrenocorticotropic hormone secretion; regulation of adrenocorticotropin secretion; regulation of adrenotropin hormone secretion; regulation of adrenotropin secretion; regulation of corticotropic hormone secretion
Parent terms: is a regulation of endocrine process; is a regulation of peptide hormone secretion
Regulates: regulates corticotropin secretion
Child terms with annotated genes: negative regulation of corticotropin secretion (1); positive regulation of corticotropin secretion (9)
Aspect: biological process
Evidence codes: ISO sequence orthology; ISS sequence or structural similarity; NAS non-traceable author statement

Genes annotated directly (2):
- Crhbp (corticotropin releasing hormone binding protein): involved in, ISS; ISO
- Avpr1a (arginine vasopressin receptor 1A): involved in, NAS PMID:1560825

Further genes annotated to more specific terms (9):
Crh, Crhr1, Crhr2, Ecrg4, Ghrl, Lif, Pex5l, Rab8b, Ucn
